Gene list: Extrapulmonary bronchus_CT1_bronchial smooth muscle cell
Species: Homo sapiens
Database: Harmonizome dataset HuBMAP ASCT+B Annotations
Link: http://purl.obolibrary.org/obo/CL_0002598
Set type: cell type
Association: gene-cell type associations from curated genetic association studies
Measurement: association by various assays and literature curation

Genes (11):
ACTA2, CNN1, COL1A2, DCN, DES, LGR6, MFAP4, MYH11, PLN, SACK1D, TAGLN
